Organism: Mus musculus
Source: Mouse Genome Informatics, Mammalian Phenotype annotations of single-gene genotypes

Genes whose perturbation gives this phenotype (4):
- Esr1 (estrogen receptor 1 (alpha)): Esr1<tm1Geog>/Esr1<tm1Geog> PMID:18339713
- Gata5 (GATA binding protein 5): Gata5<tm1Eno>/Gata5<tm1Eno> PMID:10866681
- Lhfpl2 (lipoma HMGIC fusion partner-like 2): Lhfpl2<vgim>/Lhfpl2<vgim> PMID:26964900
- Plg (plasminogen): Plg<tm1Jld>/Plg<tm1Jld> PMID:8929539

Further genes annotated to more specific terms (49):
Lhx9, Fas, Sall4, Lrp2, Krt14, Lztfl1, Pax2, Pax8, Lepr, Bbs4, Fshr, Epha1, Dact1, Tbx3, Trp63, Ddr2, Prokr2, Dhx58, Wnt9b, Gpc3, Kit, Lep, Apc, Gnrh1, Dlg1,
Ovol1, Emx2, Cdkn1c, Mertk, Tnf, Kiss1r, Vangl2, Hoxa13, ipv, Bmf, Lhcgr, Ncoa3, Cga, Rab25, Ar, us, Nr2c2, Dh, Lbr, Kiss1, Igf2r, Gnrhr, Kitl, smk

Phenotype: abnormal vagina morphology
any structural anomaly of the part of the genital canal in the female that extends between the cervix of the uterus and the vestibule; it is an organ of copulation that receives the penis during sexual intercourse
Identifier: MP:0001139
Synonyms: abnormal vaginal morphology
Parent terms: is a abnormal internal female genitalia morphology
Child terms with annotated genes: abnormal vagina epithelium morphology (9); abnormal vagina orifice morphology (33); rectovaginal fistula (1); abnormal vagina development (3); absent vagina (3); hydrometrocolpos (4); abnormal vagina size (9); abnormal cranial vagina morphology (2); anovaginal fistula (1); vesicovaginal fistula (1)
